intestinal fluorescence decreased
Caenorhabditis elegans, WormBase phenotype annotations

Animals exhibit a decrease in the accumulation or expression of biochromes or any other substances that fluoresce in the intestine.

Identifier: WBPhenotype:0002126
Parent terms: is a alimentary system pigmentation variant

Genes whose perturbation gives this phenotype (1):
- kynu-1 (Kynureninase): (allele) WB:WBVar00143675
